Serine/threonine-protein kinase Raf (RAF)
Therapeutic Target Database, clinical trial target

Gene: ARAF; BRAF; RAF1
Synonyms: Proto-oncogene Raf
Function: Participate in the RAS-RAF-MEK-ERK signal transduction cascade, also referred to as the mitogen-activated protein kinase (MAPK) cascade. Activation of RAF kinases requires interaction with RAS-GTPases.

Drugs by highest clinical status
Phase 2: RO-5126766 (modulator); MLN2480 (inhibitor)
Phase 1: LY3009120 (modulator)
